Organism: Mus musculus
Source: Rat Genome Database disease ontology annotations
Evidence codes: IAGP association of genotype and phenotype; ISO sequence orthology

Genes annotated directly (1):
- Phkb (phosphorylase kinase beta): IAGP from MouseDO; ISO from CTD; ISO from OMIM; 1 more

Disease: glycogen storage disease IXB
A glycogen storage disease IX characterized by autosomal recessive inheritance of hepatomegaly, short stature, hypotonia and accumulation of glycogen in both liver and muscle, without clinical symptoms, that has material basis in compound heterozygous mutation in the PHKB gene on chromosome 16q12.
Identifier: DOID:0111041
Synonyms: glycogenosis due to liver and muscle phosphorylase kinase deficiency; glycogenosis of liver and muscle, autosomal recessive; glycogenosis type 9B; glycogenosis type IXb; glycogen storage disease type 9B; glycogen storage disease type IXb
Parent terms: is a glycogen storage disease IX
